hypoxanthine biosynthetic process
Macaca mulatta, Gene Ontology annotations

The chemical reactions and pathways resulting in the formation of hypoxanthine, 6-hydroxy purine, an intermediate in the degradation of adenylate. Its ribonucleoside is known as inosine and its ribonucleotide as inosinate.

Identifier: GO:0046101
Synonyms: hypoxanthine anabolism; hypoxanthine biosynthesis; hypoxanthine formation; hypoxanthine synthesis
Parent terms: is a purine nucleobase biosynthetic process; is a hypoxanthine metabolic process
Child terms with annotated genes: hypoxanthine salvage (1)
Aspect: biological process
Evidence codes: IEA electronic annotation

Genes annotated directly (1):
- PRPS1 (phosphoribosyl pyrophosphate synthetase 1): involved in, IEA

Further genes annotated to more specific terms (1):
HPRT1
